Compound: SPHONDIN
Species: Homo sapiens
Database: Probes & Drugs

Targets (7):
- HSD17B10 (hydroxysteroid 17-beta dehydrogenase 10): biochemical pActivity 5.2
- KDM4E (lysine demethylase 4E): biochemical pActivity 4.55
- LMNA (lamin A/C): biochemical pActivity 5.6
- CYP3A4 (cytochrome P450 family 3 subfamily A member 4): biochemical pActivity 5.4
- ALDH1A1 (aldehyde dehydrogenase 1 family member A1): biochemical pActivity 4.53
- SMN1 (survival of motor neuron 1, telomeric): biochemical pActivity 4.95
- HPGD (15-hydroxyprostaglandin dehydrogenase): biochemical pActivity 4.75
